metanephric nephron tubule formation
Canis lupus familiaris, Gene Ontology annotations

The developmental process pertaining to the initial formation of a metanephric nephron tubule from unspecified parts. A metanephric nephron tubule is an epithelial tube that is part of a nephron in the metanephros.

Identifier: GO:0072289
Parent terms: is a nephron tubule formation; is a metanephric tubule formation; part of metanephric nephron tubule morphogenesis
Aspect: biological process
Evidence codes: ISS sequence or structural similarity

Genes annotated directly (2):
- SOX9 (SRY-box transcription factor 9): involved in, ISS
- PAX8 (paired box 8): involved in, ISS
